Compound: PD120543
Species: Homo sapiens
Database: Probes & Drugs

Targets (4):
- BRD4 (bromodomain containing 4): biochemical pActivity 5.57
- BRD3 (bromodomain containing 3): biochemical pActivity 4.21
- BRDT (bromodomain testis associated): biochemical pActivity 4.0
- BRD2 (bromodomain containing 2): biochemical pActivity 4.23
